GO term: 5-oxoprolinase (ATP-hydrolyzing) activity
Species: Danio rerio
Database: Gene Ontology annotations
Description: Catalysis of the reaction: 5-oxo-L-proline + ATP + 2 H2O = L-glutamate + ADP + 2 H+ + phosphate.
Identifier: GO:0017168
Parent terms: is a hydrolase activity, acting on carbon-nitrogen (but not peptide) bonds, in cyclic amides
Aspect: molecular function
Evidence codes: IBA biological aspect of ancestor; IEA electronic annotation

Genes annotated directly (1):
- oplah (5-oxoprolinase, ATP-hydrolysing): enables, IEA; IBA
